GO term: positive regulation of autophagosome assembly
Species: Aspergillus nidulans FGSC A4
Database: Gene Ontology annotations
Description: Any process that activates or increases the frequency, rate or extent of autophagic vacuole assembly.
Identifier: GO:2000786
Synonyms: positive regulation of autophagic vacuole assembly; positive regulation of autophagosome biosynthesis; positive regulation of autophagosome formation
Parent terms: is a positive regulation of macroautophagy; is a positive regulation of vacuole organization; is a positive regulation of organelle assembly; is a regulation of autophagosome assembly
Regulates: positively regulates autophagosome assembly
Aspect: biological process
Evidence codes: IEA electronic annotation

Genes annotated directly (3):
- ANIA_09467 (protein phosphatase 2A regulatory subunit RTS1): involved in, IEA
- ANIA_01545 (protein phosphatase 2A regulatory subunit CDC55): involved in, IEA
- cdcA (phosphoprotein phosphatase CDC14): involved in, IEA
